Organism: Mus musculus
Source: miEAA, GO Annotations indirect mature

microRNAs (106):
mmu-miR-351-5p, mmu-miR-29b-1-5p, mmu-miR-5098, mmu-miR-743a-3p, mmu-miR-466i-3p, mmu-miR-324-3p, mmu-miR-669m-5p, mmu-miR-93-5p, mmu-let-7b-5p, mmu-miR-19a-3p, mmu-miR-669m-3p, mmu-miR-329-3p, mmu-miR-18a-5p, mmu-miR-30e-5p, mmu-miR-669i, mmu-miR-340-5p, mmu-let-7d-5p, mmu-miR-466a-3p, mmu-miR-150-5p, mmu-miR-466m-3p, mmu-miR-3065-5p, mmu-miR-743b-3p, mmu-miR-466p-3p, mmu-miR-297c-5p, mmu-miR-448-3p,
mmu-miR-34b-5p, mmu-miR-5125, mmu-miR-7b-5p, mmu-miR-3110-5p, mmu-miR-466d-3p, mmu-miR-124-5p, mmu-miR-466k, mmu-miR-105, mmu-miR-106b-5p, mmu-miR-466n-3p, mmu-miR-3087-3p, mmu-miR-301b-3p, mmu-miR-467g, mmu-miR-3474, mmu-miR-466o-3p, mmu-miR-466c-3p, mmu-miR-9-5p, mmu-miR-494-3p, mmu-miR-200a-3p, mmu-miR-190a-5p, mmu-miR-142a-5p, mmu-miR-5127, mmu-miR-466f-3p, mmu-miR-466l-5p, mmu-miR-338-5p,
mmu-miR-96-3p, mmu-miR-362-5p, mmu-miR-17-5p, mmu-miR-466i-5p, mmu-miR-29a-3p, mmu-miR-5101, mmu-miR-297b-5p, mmu-miR-148a-3p, mmu-miR-106a-5p, mmu-miR-511-3p, mmu-miR-149-5p, mmu-miR-3969, mmu-miR-1a-3p, mmu-miR-297b-3p, mmu-miR-466e-3p, mmu-miR-466b-3p, mmu-miR-425-5p, mmu-miR-706, mmu-miR-133a-3p, mmu-miR-3090-5p, mmu-miR-615-5p, mmu-miR-758-3p, mmu-miR-466j, mmu-miR-181a-5p, mmu-miR-1199-5p,
mmu-miR-466n-5p, mmu-miR-466e-5p, mmu-miR-141-3p, mmu-miR-466a-5p, mmu-miR-539-5p, mmu-miR-297a-5p, mmu-miR-298-5p, mmu-miR-339-5p, mmu-miR-466p-5p, mmu-miR-467f, mmu-miR-669j, mmu-miR-346-3p, mmu-miR-1b-5p, mmu-miR-125b-5p, mmu-miR-1187, mmu-miR-15a-5p, mmu-miR-466h-5p, mmu-miR-24-3p, mmu-miR-1198-5p, mmu-miR-466m-5p, mmu-miR-331-5p, mmu-miR-296-3p, mmu-miR-223-3p, mmu-miR-29b-3p, mmu-miR-122-5p,
mmu-miR-124-3p, mmu-miR-20b-5p, mmu-miR-362-3p, mmu-miR-20a-5p, mmu-miR-31-5p, mmu-miR-466d-5p

microRNA set: positive regulation of mitotic nuclear division (GO:0045840)
